Organism: Saccharomyces cerevisiae S288C
Source: Gene Ontology annotations
Aspect: molecular function
Evidence codes: IDA direct assay

Genes annotated directly (1):
- GPI14 (glycosylphosphatidylinositol-alpha 1,4 mannosyltransferase I): contributes to, IDA (part of GPI anchor biosynthetic process; part of fungal-type cell wall organization; has input PBN1) PMID:15635094

GO term: dol-P-Man:GlcN-acyl-PI alpha-1,4-mannosyltransferase activity
Catalysis of the reaction: a 2-acyl-6-alpha-D-glucosaminyl-1-(1-radyl,2-acyl-sn-glycero-3-phospho)-1D-myo-inositol + a di-trans,poly-cis-dolichyl beta-D-mannosyl phosphate = a 2-acyl-6-(alpha-D-mannosyl-(1->4)-alpha-D-glucosaminyl)-1-(1-radyl,2-acyl-sn-glycero-3-phospho)-1D-myo-inositol + a di-trans,poly-cis-dolichyl phosphate + H+.
Identifier: GO:0180041
Synonyms: glycosylphosphatidylinositol-mannosyltransferase I activity; GPI-MT-I activity
Parent terms: is a GPI mannosyltransferase activity; is a alpha-1,4-mannosyltransferase activity
